Organism: Mus musculus
Source: MSigDB 2026.2.Mm, GO biological process

Members (7):
- Aqp2 (aquaporin 2)
- Avpr1a (arginine vasopressin receptor 1A)
- Jund (jun D proto-oncogene, AP-1 transcription factor subunit)
- Lrp11 (low density lipoprotein receptor-related protein 11)
- Nfat5 (nuclear factor of activated T cells 5)
- Sipa1 (signal-induced proliferation associated gene 1)
- Umod (uromodulin)

Gene set: GOBP_RESPONSE_TO_WATER_DEPRIVATION
response to water deprivation
Exact source: GO:0009414
